Organism: Mus musculus
Source: miEAA, GO Annotations indirect mature

microRNAs (9):
- mmu-miR-3105-5p
- mmu-miR-10a-5p
- mmu-miR-34b-5p
- mmu-miR-324-3p
- mmu-miR-122-5p
- mmu-miR-7b-5p
- mmu-miR-139-5p
- mmu-miR-136-5p
- mmu-miR-9-5p

microRNA set: photoreceptor outer segment membrane (GO:0042622)
